Disease: congenital myasthenic syndrome 16
Species: Drosophila melanogaster
Database: Alliance of Genome Resources disease annotations
Description: A congenital myasthenic syndrome that has material basis in heterozygous or homozygous mutation in the SCN4A gene on chromosome 17q23.
Identifier: DOID:0110682
Synonyms: CMS16; congenital myasthenic syndrome, acetazolamide-responsive; myasthenic syndrome due to mutation in SCN4A
Parent terms: is a autosomal recessive disease; is a congenital myasthenic syndrome
Evidence codes: IEA electronic annotation

Associated genes (1):
- para (paralytic): implicated via orthology, IEA based on SCN4A (Hsa)
